Organism: Homo sapiens
Source: miEAA, miRTarBase mature

microRNAs (26):
- hsa-miR-1-5p
- hsa-miR-1236-3p
- hsa-miR-2114-3p
- hsa-miR-27a-3p
- hsa-miR-27b-3p
- hsa-miR-3145-5p
- hsa-miR-3191-5p
- hsa-miR-4421
- hsa-miR-4768-5p
- hsa-miR-501-5p
- hsa-miR-508-5p
- hsa-miR-520a-5p
- hsa-miR-525-5p
- hsa-miR-5699-3p
- hsa-miR-593-3p
- hsa-miR-6515-3p
- hsa-miR-660-3p
- hsa-miR-6728-3p
- hsa-miR-6748-3p
- hsa-miR-6791-3p
- hsa-miR-6809-3p
- hsa-miR-6818-3p
- hsa-miR-6823-3p
- hsa-miR-6829-3p
- hsa-miR-6833-3p
- hsa-miR-6895-3p

microRNA set: C2CD2L
